Regulatory T(Treg) cell, Endometrium, Endometrial Cancer
Homo sapiens, CellMarker 2.0

Cell Ontology: CL:0000815
Papers: Single-cell transcriptomic analysis of endometriosis provides insights into fibroblast fates and immune cell heterogeneity. Cell & bioscience 2021 (PMID 34233737)
Tissue: Endometrium
Condition: Endometrial Cancer

Marker genes (2):
- FOXP31: experiment (PMID 34233737)
- IL2RA (interleukin 2 receptor subunit alpha): reported as IL2R; experiment (PMID 34233737)
